Gene list: WP_RELATIONSHIP_BETWEEN_INFLAMMATION_COX_2_AND_EGFR
Species: Homo sapiens
Database: MSigDB 2026.2.Hs, WikiPathways
Description: Relationship between inflammation COX 2 and EGFR
Exact source: WP4483

Members (25):
AKT1, AKT2, AKT3, BRAF, CYP19A1, EGFR, ESR1, HRAS, KRAS, MAPK1, MAPK3, MMP1, NRAS, PIK3CA, PIK3CB, PIK3CD, PIK3CG, PLA1A, PTGER1, PTGER2, PTGER3, PTGER4, PTGES2, PTGS2, SRC
